Gene set: Metabolism R-HSA-1430728
Species: Homo sapiens
Database: Enrichr library Reactome 2022
Set type: genes taking part in a curated pathway
Resource: https://reactome.org/download-data

Genes (2049):
AAAS, AACS, AADAC, AADAT, AANAT, AASDHPPT, AASS, ABCA1, ABCB11, ABCB4, ABCB7, ABCC1, ABCC2, ABCC3, ABCC5, ABCC8, ABCD1, ABCD4, ABCG2, ABHD10, ABHD14B, ABHD3, ABHD4, ABHD5, ABO,
ACAA1, ACAA2, ACACA, ACACB, ACAD10, ACAD11, ACAD8, ACAD9, ACADL, ACADM, ACADS, ACADSB, ACADVL, ACAN, ACBD4, ACBD5, ACBD6, ACBD7, ACER1, ACER2, ACER3, ACHE, ACLY, ACMSD, ACO2,
ACOD1, ACOT1, ACOT11, ACOT12, ACOT13, ACOT2, ACOT4, ACOT6, ACOT7, ACOT8, ACOT9, ACOX1, ACOX2, ACOX3, ACOXL, ACP5, ACP6, ACSBG1, ACSBG2, ACSF2, ACSF3, ACSL1, ACSL3, ACSL4, ACSL5,
ACSL6, ACSM1, ACSM2A, ACSM2B, ACSM3, ACSM4, ACSM5, ACSM6, ACSS1, ACSS2, ACSS3, ACY1, ACY3, ADA, ADCY1, ADCY2, ADCY4, ADCY5, ADCY6, ADCY7, ADCY8, ADCY9, ADH1A, ADH1B, ADH1C,
ADH5, ADH6, ADH7, ADHFE1, ADI1, ADIPOQ, ADIPOR1, ADIPOR2, ADK, ADO, ADPGK, ADPRM, ADRA2A, ADRA2C, ADSL, ADSS1, ADSS2, AFMID, AGK, AGL, AGMAT, AGMO, AGPAT1, AGPAT2, AGPAT3,
AGPAT4, AGPAT5, AGPS, AGRN, AGXT, AGXT2, AHCY, AHCYL1, AHR, AHRR, AIMP1, AIMP2, AK1, AK2, AK4, AK5, AK6, AK7, AK8, AK9, AKAP5, AKR1A1, AKR1B1, AKR1B10, AKR1B15,
AKR1C1, AKR1C2, AKR1C3, AKR1C4, AKR1D1, AKR7A2, AKR7A3, AKR7L, AKT1, ALAD, ALAS1, ALAS2, ALB, ALDH18A1, ALDH1A1, ALDH1B1, ALDH1L1, ALDH1L2, ALDH2, ALDH3A1, ALDH3A2, ALDH3B1, ALDH3B2, ALDH4A1, ALDH6A1,
ALDH7A1, ALDH9A1, ALDOB, ALDOC, ALOX12, ALOX12B, ALOX15, ALOX15B, ALOX5, ALOX5AP, ALOXE3, ALPP, AMACR, AMDHD1, AMN, AMPD1, AMPD2, AMPD3, AMT, ANGPTL4, ANKRD1, AOC1, AOC2, AOC3, AOX1,
APIP, APOA1, APOA4, APOA5, APOB, APOC2, APOC3, APOE, APOM, APRT, ARF3, ARG2, ARHGAP9, ARNT2, ARSA, ARSB, ARSD, ARSF, ARSG, ARSH, ARSI, ARSJ, ARSK, ARSL, ARV1,
AS3MT, ASAH1, ASAH2, ASL, ASMT, ASNS, ASPA, ASPG, ASPNAT, ASRGL1, ASS1, ATAT1, ATIC, ATP5F1A, ATP5F1B, ATP5F1C, ATP5F1D, ATP5F1E, ATP5MC1, ATP5MC2, ATP5MC3, ATP5ME, ATP5MF, ATP5MG, ATP5PB,
ATP5PD, ATP5PF, ATP5PO, AUH, AURKAIP1, AWAT1, AWAT2, AZIN1, AZIN2, B3GALNT1, B3GALT1, B3GALT2, B3GALT4, B3GALT5, B3GALT6, B3GAT1, B3GAT2, B3GAT3, B3GNT2, B3GNT3, B3GNT4, B3GNT7, B4GALNT1, B4GALNT2, B4GALT1,
B4GALT2, B4GALT3, B4GALT4, B4GALT5, B4GALT6, B4GALT7, B4GAT1, BAAT, BBOX1, BCAN, BCAT1, BCAT2, BCHE, BCKDHA, BCKDHB, BCKDK, BCO1, BCO2, BDH1, BDH2, BGN, BHMT, BHMT2, BLVRA, BLVRB,
BMAL1, BMX, BPGM, BPHL, BPNT1, BPNT2, BRIP1, BSG, BST1, C1D, CA1, CA12, CA13, CA14, CA2, CA3, CA4, CA5A, CA5B, CA6, CA7, CA9, CACNA1A, CACNA1C, CACNA1D,
CACNA1E, CACNA2D2, CACNB2, CACNB3, CALM1, CARM1, CARNMT1, CARNS1, CAV1, CBLIF, CBR1, CBR3, CBR4, CCNC, CCNI, CD163L1, CD320, CD36, CD38, CD44, CDA, CDIPT, CDK19, CDK8, CDO1,
CDS2, CEMIP, CEPT1, CERK, CERS1, CERS2, CERS3, CERS4, CERS6, CERT1, CES1, CES2, CES3, CH25H, CHAC1, CHAC2, CHD9, CHDH, CHEK2, CHGA, CHKA, CHKB, CHORDC1, CHPF, CHPF2,
CHPT1, CHRM3, CHST1, CHST11, CHST12, CHST13, CHST14, CHST15, CHST2, CHST3, CHST5, CHST6, CHST7, CHST9, CHSY1, CHSY3, CIAO1, CIAO2B, CIAO3, CIAPIN1, CIDEA, CIDEC, CKB, CKM, CKMT1A,
CKMT2, CLOCK, CLPS, CLSTN1, CMBL, CMPK1, CNDP2, COA1, COASY, COMT, COQ10A, COQ10B, COQ2, COQ3, COQ5, COQ6, COQ7, COQ9, COX10, COX14, COX15, COX16, COX18, COX19, COX20,
COX4I1, COX5A, COX5B, COX6A1, COX6B1, COX6C, COX7A2L, COX7B, COX7C, COX8A, CPNE1, CPNE3, CPNE6, CPNE7, CPOX, CPT1A, CPT2, CPTP, CRAT, CREBBP, CRLS1, CROT, CRYL1, CRYM, CS,
CSAD, CSGALNACT1, CSGALNACT2, CSNK1G2, CSNK2A2, CSNK2B, CSPG4, CSPG5, CTPS1, CTPS2, CTRB1, CTRB2, CTSA, CUBN, CYB5A, CYB5B, CYB5R3, CYCS, CYGB, CYP11A1, CYP11B1, CYP11B2, CYP17A1, CYP19A1, CYP1A1,
CYP1A2, CYP1B1, CYP21A2, CYP24A1, CYP26A1, CYP26B1, CYP26C1, CYP27A1, CYP27B1, CYP2A13, CYP2A6, CYP2A7, CYP2B6, CYP2C18, CYP2C19, CYP2C8, CYP2C9, CYP2E1, CYP2F1, CYP2J2, CYP2R1, CYP2S1, CYP2U1, CYP2W1, CYP39A1,
CYP3A4, CYP3A43, CYP3A5, CYP3A7-CYP3A51P, CYP46A1, CYP4A11, CYP4A22, CYP4B1, CYP4F11, CYP4F12, CYP4F2, CYP4F22, CYP4F3, CYP4F8, CYP4V2, CYP51A1, CYP7A1, CYP7B1, CYP8B1, CYSLTR2, D2HGDH, DAND5, DAO, DARS1, DBH,
DBI, DBT, DCK, DCN, DCT, DCTD, DCTPP1, DCXR, DDAH1, DDAH2, DDC, DDHD1, DDHD2, DDO, DECR1, DECR2, DEGS1, DEGS2, DERA, DGAT1, DGAT2, DGAT2L6, DGUOK, DHCR24, DHCR7,
DHFR, DHFR2, DHODH, DHRS7B, DHTKD1, DIDO1, DIO2, DIO3, DLAT, DLST, DMAC2L, DMGDH, DNM2, DNPH1, DPEP1, DPEP2, DPEP3, DPYD, DPYS, DSE, DSEL, DTYMK, DUOX1, DUOX2, DUT,
ECHS1, ECI1, ECI2, ECSIT, EEF1E1, EEFSEC, EGFL7, EHHADH, ELOVL1, ELOVL2, ELOVL3, ELOVL4, ELOVL5, ELOVL6, ELOVL7, ENO1, ENO2, ENO3, ENOPH1, ENPP1, ENPP2, ENPP3, ENPP6, ENPP7, ENTPD1,
ENTPD2, ENTPD3, ENTPD4, ENTPD5, ENTPD6, ENTPD7, ENTPD8, EP300, EPHX1, EPHX2, EPRS1, ERCC2, ESD, ESRRA, ESYT1, ESYT2, ESYT3, ETFA, ETFB, ETFDH, ETHE1, ETNK1, ETNK2, ETNPPL, EXT1,
FA2H, FAAH2, FABP1, FABP12, FABP2, FABP3, FABP4, FABP6, FABP7, FABP9, FADS2, FAH, FAHD1, FAM120B, FAR1, FAR2, FASN, FAU, FBP1, FDFT1, FDPS, FDX1, FDX2, FDXR, FECH,
FFAR1, FHL2, FIG4, FITM1, FITM2, FLAD1, FLVCR1, FMO1, FMO3, FMO4, FMOD, FOLH1, FOLR2, FPGS, FTCD, FUT1, FUT2, FUT3, FUT4, FUT5, FUT6, FUT7, FUT9, FXN, G0S2,
G6PC1, G6PC2, G6PC3, GAA, GADL1, GALC, GALE, GALK1, GALT, GAMT, GAPDHS, GART, GATM, GBA2, GBA3, GBE1, GC, GCAT, GCDH, GCG, GCH1, GCHFR, GCLC, GCLM, GCSH,
GDA, GDE1, GDPD1, GDPD3, GDPD5, GGCT, GGPS1, GGT1, GGT5, GGT6, GGT7, GK, GK2, GK3, GLB1, GLB1L, GLCE, GLDC, GLIPR1, GLO1, GLP1R, GLRX, GLRX5, GLS2, GLTP,
GLUD1, GLUD2, GLUL, GLYAT, GLYATL1, GLYATL2, GLYATL3, GLYCTK, GM2A, GMPR, GMPR2, GMPS, GNA11, GNA14, GNA15, GNAI1, GNAI2, GNAQ, GNAS, GNB1, GNB2, GNB3, GNB4, GNB5, GNG10,
GNG11, GNG12, GNG13, GNG2, GNG3, GNG4, GNG5, GNG7, GNG8, GNGT1, GNGT2, GNMT, GNPAT, GNPDA1, GNPDA2, GNS, GOLT1A, GOT2, GPAM, GPAT2, GPAT3, GPAT4, GPC1, GPC2, GPC3,
GPC4, GPC5, GPC6, GPCPD1, GPD1, GPD1L, GPD2, GPHN, GPIHBP1, GPS2, GPT, GPT2, GPX1, GPX2, GPX4, GRHL1, GRHPR, GSR, GSTA1, GSTA2, GSTA3, GSTA4, GSTA5, GSTK1, GSTM1,
GSTM2, GSTM3, GSTM4, GSTM5, GSTO1, GSTO2, GSTP1, GSTT1, GSTT2, GSTT2B, GSTZ1, GUK1, GUSB, GYG1, GYG2, GYS1, GYS2, HAAO, HACD1, HACD2, HACD3, HACD4, HADH, HADHA, HADHB,
HAGH, HAL, HAO1, HAO2, HAS2, HAS3, HDAC3, HECA, HELZ2, HEMK2, HEXA, HEXB, HGD, HIBADH, HIBCH, HILPDA, HLCS, HMBS, HMGCL, HMGCLL1, HMGCR, HMGCS1, HMGCS2, HMMR, HMOX1,
HMOX2, HNMT, HOGA1, HOOK2, HOOK3, HPD, HPGD, HPGDS, HPRT1, HPSE, HPSE2, HS2ST1, HS3ST1, HS3ST2, HS3ST3A1, HS3ST3B1, HS3ST4, HS3ST5, HS3ST6, HS6ST1, HS6ST2, HS6ST3, HSCB, HSD11B1, HSD11B2,
HSD17B1, HSD17B10, HSD17B11, HSD17B12, HSD17B13, HSD17B14, HSD17B2, HSD17B3, HSD17B4, HSD17B8, HSD3B1, HSD3B2, HSD3B7, HSP90AA1, HSP90AB1, HSPG2, HTD2, HYAL2, HYAL3, HYKK, IARS1, IDH1, IDH2, IDH3A, IDH3B,
IDH3G, IDI1, IDI2, IDO1, IDO2, IDS, IDUA, IL4I1, IMPA1, IMPA2, IMPDH2, INMT, INPP1, INPP4A, INPP4B, INPP5A, INPP5B, INPP5D, INPP5E, INPP5F, INPP5J, INPP5K, INPPL1, INS, INSIG1,
INSIG2, IP6K1, IP6K2, IP6K3, IPMK, IPPK, IQGAP1, ISCA1, ISCA2, ISCU, ISYNA1, ITPA, ITPK1, ITPKA, ITPKB, ITPKC, ITPR1, ITPR2, ITPR3, IVD, IYD, KARS1, KCNB1, KCNC2, KCNG2,
KCNJ11, KCNS3, KDSR, KERA, KHK, KMO, KPNB1, KRTAP11-1, KYAT1, KYAT3, KYNU, L2HGDH, LALBA, LARS1, LBR, LCLAT1, LDHA, LDHAL6A, LDHAL6B, LDHB, LDHC, LDHD, LDLR, LDLRAP1, LGMN,
LHB, LHPP, LIAS, LIN9, LIPE, LIPH, LIPI, LIPT1, LIPT2, LMBR1, LMBRD1, LOC102724560, LOC107987479, LOC112694756, LPCAT1, LPCAT2, LPCAT3, LPCAT4, LPGAT1, LPIN1, LPIN2, LPIN3, LPL, LRAT, LRP10,
LRP12, LRP2, LRP8, LRPPRC, LTA4H, LTC4S, LUM, LYPLA1, LYRM4, LYVE1, MAN2B1, MAN2B2, MAN2C1, MANBA, MAOA, MAOB, MAP4K2, MAP4K5, MAPDA, MAPKAPK2, MARCKS, MARS1, MAT1A, MAT2A, MAT2B,
MBD4, MBOAT1, MBOAT2, MBOAT7, MBTPS1, MBTPS2, MCAT, MCCC1, MCCC2, MCEE, MDH1, MDH2, MECR, MED10, MED11, MED12, MED13, MED13L, MED14, MED15, MED16, MED17, MED18, MED19, MED20,
MED21, MED22, MED23, MED24, MED25, MED26, MED27, MED28, MED29, MED30, MED31, MED4, MED6, MED7, MED8, MED9, MFSD2A, MGLL, MGST1, MGST2, MGST3, MIA3, MID1IP1, MIGA1, MIGA2,
MINPP1, MIOX, MLXIPL, MLYCD, MMAB, MMACHC, MMADHC, MMS19, MMUT, MOCOS, MOCS1, MOCS2, MOCS3, MOGAT1, MOGAT2, MOGAT3, MORC2, MPC1, MPC2, MPST, MRI1, MRPL13, MSMO1, MTAP, MTARC1,
MTARC2, MTHFD1, MTHFD1L, MTHFD2, MTHFD2L, MTHFR, MTM1, MTMR1, MTMR10, MTMR12, MTMR14, MTMR2, MTMR3, MTMR4, MTMR6, MTMR7, MTMR9, MTR, MTRR, MUSK, MVD, MVK, NAALAD2, NADK, NADK2,
NADSYN1, NAGLU, NAGS, NAMPT, NANOS3, NAPRT, NAT8, NAXD, NAXE, NCAN, NCOA1, NCOA2, NCOA3, NCOA6, NCOR1, NCOR2, NDC1, NDOR1, NDST1, NDST2, NDST3, NDST4, NDUFA1, NDUFA10, NDUFA11,
NDUFA12, NDUFA13, NDUFA2, NDUFA3, NDUFA5, NDUFA6, NDUFA7, NDUFA8, NDUFA9, NDUFAB1, NDUFAF1, NDUFAF2, NDUFAF3, NDUFAF4, NDUFAF5, NDUFAF6, NDUFAF7, NDUFB1, NDUFB10, NDUFB11, NDUFB2, NDUFB3, NDUFB4, NDUFB5, NDUFB6,
NDUFB7, NDUFB8, NDUFB9, NDUFC1, NDUFC2, NDUFS1, NDUFS2, NDUFS3, NDUFS4, NDUFS5, NDUFS6, NDUFS7, NDUFS8, NDUFV1, NDUFV2, NDUFV3, NEU2, NEU3, NEU4, NFS1, NFYA, NFYB, NFYC, NHLRC1, NME2,
NME3, NME4, NMNAT1, NMNAT2, NMNAT3, NMRAL1, NMRK1, NMRK2, NNMT, NNT, NOSIP, NOSTRIN, NPAS2, NPRL2, NQO1, NQO2, NR1D1, NR1H2, NR1H3, NR1H4, NRF1, NSDHL, NT5C, NT5C1A, NT5C1B-RDH14,
NT5C2, NT5C3A, NT5E, NT5M, NUBP2, NUBPL, NUDT1, NUDT10, NUDT11, NUDT12, NUDT13, NUDT15, NUDT16, NUDT18, NUDT19, NUDT3, NUDT4, NUDT5, NUDT7, NUDT9, NUP107, NUP133, NUP153, NUP155, NUP160,
NUP188, NUP205, NUP210, NUP214, NUP35, NUP37, NUP42, NUP43, NUP50, NUP54, NUP58, NUP62, NUP85, NUP88, NUP93, NUP98, OAT, OAZ1, OAZ2, OAZ3, OCA2, OCRL, OGDH, OGN, OLAH,
OMD, OPLAH, ORMDL1, ORMDL2, ORMDL3, OSBP, OSBPL10, OSBPL1A, OSBPL2, OSBPL3, OSBPL5, OSBPL6, OSBPL7, OSBPL8, OSBPL9, OTC, OXCT1, OXCT2, PAH, PAICS, PANK1, PANK2, PANK3, PANK4, PAOX,
PAPSS1, PAPSS2, PARP10, PARP14, PARP16, PARP4, PARP6, PARP8, PARP9, PCBD1, PCCA, PCCB, PCDHB11, PCDHB16, PCDHGA5, PCK1, PCK2, PCNX4, PCTP, PCYT1A, PCYT1B, PCYT2, PDHA1, PDHA2, PDHB,
PDHX, PDK2, PDK3, PDK4, PDP2, PDPK1, PDPR, PDSS1, PDSS2, PDXK, PDZD11, PECR, PEMT, PEX11A, PFAS, PFKFB1, PFKFB2, PFKFB3, PFKFB4, PFKL, PFKM, PFKP, PGAM2, PGAM4, PGK1,
PGLS, PGM1, PGM2, PGM2L1, PGP, PGS1, PHGDH, PHKA1, PHKA2, PHKB, PHKG1, PHKG2, PHOSPHO1, PHYH, PHYKPL, PI4K2A, PI4K2B, PI4KA, PI4KB, PIAS4, PIK3C2A, PIK3C2B, PIK3C2G, PIK3C3, PIK3CA,
PIK3CB, PIK3CG, PIK3R1, PIK3R2, PIK3R3, PIK3R4, PIK3R5, PIK3R6, PIKFYVE, PIP4K2A, PIP4K2B, PIP4K2C, PIP4P1, PIP5K1A, PIP5K1B, PIP5K1C, PIPOX, PISD, PITPNB, PITPNM1, PITPNM2, PITPNM3, PKLR, PKM, PKMYT1,
PLA1A, PLA2G10, PLA2G12A, PLA2G15, PLA2G1B, PLA2G2A, PLA2G2D, PLA2G2E, PLA2G2F, PLA2G3, PLA2G4A, PLA2G4B, PLA2G4C, PLA2G4D, PLA2G4E, PLA2G4F, PLA2G5, PLA2G6, PLA2R1, PLAAT1, PLAAT2, PLAAT3, PLAAT4, PLAAT5, PLB1,
PLBD1, PLCB1, PLCB2, PLCB3, PLCB4, PLCD1, PLCD3, PLCD4, PLCE1, PLCG1, PLCG2, PLCH1, PLCH2, PLCZ1, PLD2, PLD3, PLD4, PLD6, PLEKHA1, PLEKHA2, PLEKHA3, PLEKHA4, PLEKHA5, PLEKHA6, PLEKHA8,
PLIN1, PLIN2, PLIN3, PLPP1, PLPP2, PLPP3, PLPP6, PM20D1, PMVK, PNLIP, PNPLA2, PNPLA3, PNPLA4, PNPLA5, PNPLA6, PNPLA7, PNPLA8, PNPO, PODXL2, POFUT3, POFUT4, POLD1, POM121, POM121C, POMC,
PON1, PON2, PON3, PPA1, PPA2, PPARA, PPARD, PPARG, PPARGC1A, PPARGC1B, PPCDC, PPCS, PPIP5K1, PPIP5K2, PPM1K, PPM1L, PPOX, PPP1CA, PPP1CB, PPP1CC, PPP1R3C, PPP2CA, PPP2CB, PPP2R1A, PPP2R1B,
PPP2R5D, PPT1, PPY, PRELP, PRKAA2, PRKAB2, PRKACB, PRKACG, PRKAG2, PRKAR1A, PRKAR1B, PRKAR2A, PRKAR2B, PRKCA, PRKCSH, PRKD1, PRKD2, PRKD3, PRKG2, PRNP, PROC, PRODH, PRODH2, PRPS1L1, PRPS2,
PRSS3, PRSS58, PRXL2B, PSAT1, PSMA1, PSMA2, PSMA3, PSMA4, PSMA5, PSMA6, PSMA7, PSMA8, PSMB1, PSMB10, PSMB11, PSMB2, PSMB3, PSMB4, PSMB5, PSMB6, PSMB7, PSMB8, PSMB9, PSMC1, PSMC2,
PSMC3, PSMC4, PSMC5, PSMC6, PSMD10, PSMD11, PSMD12, PSMD13, PSMD14, PSMD2, PSMD3, PSMD4, PSMD5, PSMD6, PSMD7, PSMD8, PSMD9, PSME1, PSME2, PSME3, PSME4, PSMF1, PSPH, PSTK, PTDSS1,
PTDSS2, PTEN, PTGDS, PTGES, PTGES2, PTGES3, PTGIS, PTGR1, PTGR2, PTGS1, PTGS2, PTPMT1, PTPN13, PTS, PUDP, PXMP2, PYCR1, PYCR2, PYCR3, PYGB, PYGL, PYGM, QARS1, QDPR, QPRT,
RAB14, RAB4A, RAB5A, RAN, RANBP2, RAP1A, RAPGEF3, RAPGEF4, RARS1, RBKS, RBP1, RBP4, RDH11, RETSAT, RFK, RHCE, RHD, RIDA, RIMBP2, RIMKLA, RIMKLB, RNASE12, RNASE7, RNLS, RORA,
RPE, RPEL1, RPIA, RPL10A, RPL10L, RPL11, RPL12, RPL13A, RPL14, RPL15, RPL18, RPL18A, RPL19, RPL21, RPL22, RPL22L1, RPL23, RPL23A, RPL26, RPL26L1, RPL27, RPL27A, RPL28, RPL29, RPL3,
RPL30, RPL31, RPL32, RPL34, RPL35, RPL35A, RPL36, RPL36A, RPL36AL, RPL37, RPL37A, RPL38, RPL39, RPL39L, RPL3L, RPL4, RPL41, RPL5, RPL6, RPL7, RPL7A, RPL8, RPL9, RPLP0, RPLP1,
RPLP2, RPS10, RPS11, RPS12, RPS13, RPS14, RPS15, RPS15A, RPS16, RPS17, RPS19, RPS2, RPS20, RPS21, RPS23, RPS24, RPS25, RPS27, RPS27A, RPS27L, RPS28, RPS29, RPS3, RPS3A, RPS4X,
RPS4Y1, RPS4Y2, RPS5, RPS6, RPS7, RPS8, RPS9, RPSA, RRM1, RRM2, RRM2B, RSL24D1, RTEL1, RUFY1, RXRA, RXRB, SACM1L, SAMD8, SAMHD1, SAR1B, SARDH, SARS1, SBDS, SBF1, SBF2,
SC5D, SCAP, SCD, SCD5, SCLY, SCO1, SCO2, SDC1, SDC2, SDC3, SDC4, SDHA, SDHB, SDHD, SDSL, SEC13, SEC23A, SEC24A, SEC24B, SEC24C, SEC24D, SECISBP2, SEH1L, SELENOI, SEM1,
SEPHS2, SEPSECS, SERINC1, SERINC2, SERINC3, SERINC4, SERINC5, SERPINA6, SFTPA2, SGMS1, SGMS2, SGPL1, SGPP1, SGPP2, SGSH, SH2D3C, SH3D19, SHMT1, SHMT2, SHPK, SIN3A, SIN3B, SLC10A1, SLC10A2, SLC16A1,
SLC16A3, SLC16A8, SLC19A1, SLC19A2, SLC19A3, SLC22A13, SLC22A5, SLC23A1, SLC25A1, SLC25A10, SLC25A11, SLC25A12, SLC25A13, SLC25A14, SLC25A15, SLC25A16, SLC25A17, SLC25A19, SLC25A2, SLC25A20, SLC25A21, SLC25A27, SLC25A28, SLC25A32, SLC25A37,
SLC25A44, SLC26A1, SLC26A2, SLC27A1, SLC27A2, SLC27A3, SLC27A5, SLC2A1, SLC2A2, SLC2A3, SLC35B2, SLC35B3, SLC35D1, SLC35D2, SLC36A4, SLC37A1, SLC37A2, SLC37A4, SLC38A1, SLC38A3, SLC3A2, SLC44A1, SLC44A2, SLC44A3, SLC44A4,
SLC44A5, SLC45A2, SLC46A1, SLC51A, SLC51B, SLC52A1, SLC52A2, SLC52A3, SLC5A5, SLC5A6, SLC5A8, SLC6A11, SLC6A12, SLC6A7, SLC6A8, SLC7A5, SLC9A1, SLCO1A2, SLCO1B1, SLCO1B3, SLCO2B1, SMARCD3, SMOX, SMPD1, SMPD2,
SMPD3, SMPD4, SNAP25, SOAT1, SOAT2, SORD, SP8, SPAM1, SPHK1, SPHK2, SPNS2, SPTLC1, SPTLC2, SPTLC3, SPTSSA, SPTSSB, SQLE, SQOR, SRD5A1, SRD5A2, SRD5A3, SREBF1, SREBF2, SRMS, SRR,
ST20-MTHFS, ST3GAL1, ST3GAL2, ST3GAL3, ST3GAL4, ST3GAL6, ST6GALNAC6, STAB2, STARD10, STARD3, STARD3NL, STARD4, STARD5, STARD6, STARD7, STK11, STS, STX1A, STXBP1, SUCLA2, SUCLG1, SUCLG2, SULT1A1, SULT1A2, SULT1A4,
SULT1B1, SULT1C4, SULT1E1, SULT2A1, SULT2B1, SULT4A1, SULT6B1, SUMF1, SUMF2, SUMO2, SUOX, SURF1, SYCP2, SYNJ1, SYNJ2, SYT5, TAC4, TACO1, TACR1, TAFAZZIN, TALDO1, TBL1X, TBL1XR1, TBXAS1, TCN1,
TCN2, TDO2, TECR, TECRL, TH, THEM4, THEM5, THRAP3, THRSP, THTPA, TIAM2, TIMMDC1, TINAGL1, TIPE1, TIPE2, TIPE3, TK1, TK2, TKFC, TKT, TM7SF2, TMEM126B, TMEM186, TMEM86B, TMLHE,
TNFAIP8, TNFRSF21, TPH1, TPH2, TPI1, TPK1, TPMT, TPO, TPR, TPST1, TPST2, TPTE, TPTE2, TRAP1, TRIB3, TRMT112, TSHB, TSPO, TSPOAP1, TSTD1, TTPA, TTR, TXN2, TXNRD1, TYMS,
TYR, TYRP1, UBA52, UBB, UBC, UBE2I, UBIAD1, UBL4A, UCK1, UCK2, UCKL1, UCP1, UCP2, UCP3, UGCG, UGDH, UGP2, UGT1A1, UGT1A10, UGT1A3, UGT1A4, UGT1A5, UGT1A6, UGT1A7, UGT1A8,
UGT1A9, UGT2A1, UGT2A2, UGT2A3, UGT2B10, UGT2B11, UGT2B15, UGT2B17, UGT2B28, UGT2B4, UGT2B7, UGT3A1, UGT3A2, UGT8, UMPS, UPB1, UPP1, UPP2, UQCR10, UQCR11, UQCRB, UQCRC1, UQCRC2, UQCRFS1, UQCRH,
UQCRQ, UROC1, UROD, UROS, UST, VAC14, VAMP2, VAPA, VAPB, VCAN, VDAC1, VDAC2, VDR, VKORC1, VKORC1L1, VNN1, VNN2, VSIG2, WASL, XDH, XYLB, XYLT1, XYLT2, ZDHHC21
